Organism: Homo sapiens
Source: SMPDB, Enrichment Map gene sets

Genes (8):
NFKB1, PLCB1, GNB1, GNAQ, HRH1, PRKCB, ITPR1, GNG2

Pathway: Buclizine H1-Antihistamine Action
Identifier: SMP0058964
